Organism: Homo sapiens
Source: Harmonizome dataset WikiPathways Pathways 2024
Set type: pathway
Association: protein-pathway associations from curated pathways
Measurement: association by literature curation

Genes (16):
G6PD, SULT2A1, SULT6B1, SULT1C2, SULT1E1, SULT1A2, SULT1B1, SULT2B1, SULT1C3, SULT4A1, SULT1C4, GSR, SULT1A1, PAPSS1, SULT1A4, PAPSS2

Gene list: Sulfation biotransformation reaction
Link: https://www.wikipathways.org/pathways/WP692.html
